Disease: neurodevelopmental disorder with speech delay, movement abnormalities, and seizures
Species: Homo sapiens
Database: GenCC gene-disease validity submissions
Identifier: MONDO:0980941

Genes (1):
- UNC13A (unc-13 homolog A): definitive (autosomal dominant, ClinGen) PMID:28192369 PMID:31130284
